Organism: Homo sapiens
Source: Harmonizome dataset COMPARTMENTS Text-mining Protein Localization Evidence Scores
Set type: cellular component
Association: protein-cellular component associations from automated text-mining of biomedical literature
Measurement: association by text-mining

Genes (63):
- LBX2 (ladybird homeobox 2)
- ATF7IP2 (activating transcription factor 7 interacting protein 2)
- ZBTB33 (zinc finger and BTB domain containing 33)
- ATF7IP (activating transcription factor 7 interacting protein)
- HTR1E (5-hydroxytryptamine receptor 1E)
- H4C12 (H4 clustered histone 12)
- H4C11 (H4 clustered histone 11)
- H4C9 (H4 clustered histone 9)
- H4C15 (H4 clustered histone 15)
- H4C4 (H4 clustered histone 4)
- H4C5 (H4 clustered histone 5)
- H4C14 (H4 clustered histone 14)
- H4C8 (H4 clustered histone 8)
- H4C3 (H4 clustered histone 3)
- H4C2 (H4 clustered histone 2)
- H4C1 (H4 clustered histone 1)
- H4C16 (H4 histone 16)
- H4C6 (H4 clustered histone 6)
- H4C13 (H4 clustered histone 13)
- TAF7 (TATA-box binding protein associated factor 7)
- MECP2 (methyl-CpG binding protein 2)
- SETDB1 (SET domain bifurcated histone lysine methyltransferase 1)
- H3C4 (H3 clustered histone 4)
- H3C11 (H3 clustered histone 11)
- H3C12 (H3 clustered histone 12)
- H3C8 (H3 clustered histone 8)
- H3C7 (H3 clustered histone 7)
- H3C2 (H3 clustered histone 2)
- HOXB8 (homeobox B8)
- MBD1 (methyl-CpG binding domain protein 1)
- DCAF1 (DDB1 and CUL4 associated factor 1)
- H3C6 (H3 clustered histone 6)
- H3C3 (H3 clustered histone 3)
- H3C10 (H3 clustered histone 10)
- H3C1 (H3 clustered histone 1)
- NUTM1 (NUT midline carcinoma family member 1)
- TBX2 (T-box transcription factor 2)
- GTF2B (general transcription factor IIB)
- RNF2 (ring finger protein 2)
- H3-7 (H3.7 histone (putative))
- H3-3A (H3.3 histone A)
- H3-3B (H3.3 histone B)
- CHD3 (chromodomain helicase DNA binding protein 3)
- H3C14 (H3 clustered histone 14)
- H3C13 (H3 clustered histone 13)
- H3C15 (H3 clustered histone 15)
- H2AZ2 (H2A.Z variant histone 2)
- H2AC20 (H2A clustered histone 20)
- H2AC19 (H2A clustered histone 19)
- H2AC18 (H2A clustered histone 18)
- FMR1 (fragile X messenger ribonucleoprotein 1)
- E2F4 (E2F transcription factor 4)
- CEBPD (CCAAT enhancer binding protein delta)
- SUZ12 (SUZ12 polycomb repressive complex 2 subunit)
- TAF8 (TATA-box binding protein associated factor 8)
- SATB1 (SATB homeobox 1)
- HDAC1 (histone deacetylase 1)
- NRF1 (nuclear respiratory factor 1)
- BRD4 (bromodomain containing 4)
- HMGA1 (high mobility group AT-hook 1)
- HDAC9 (histone deacetylase 9)
- KCNQ1 (potassium voltage-gated channel subfamily Q member 1)
- MYF5 (myogenic factor 5)

Gene list: transcriptionally silent chromatin
The ordered and organized complex of DNA and protein that forms regions of the chromosome that are not being actively transcribed. (Gene Ontology, GO_0035328)
